Organism: Homo sapiens
Source: Rat Genome Database disease ontology annotations
Evidence codes: EXP inferred from experiment; IAGP association of genotype and phenotype

Genes annotated directly (5):
- BRPF1 (bromodomain and PHD finger containing 1): IAGP from ClinVar PMID:25741868
- SCN1A (sodium voltage-gated channel alpha subunit 1): IAGP from ClinVar PMID:25741868
- FLNA (filamin A): IAGP from ClinVar PMID:25741868
- ANKRD11 (ankyrin repeat domain 11): IAGP from ClinVar PMID:25413698
- RYR2 (ryanodine receptor 2): EXP from CTD PMID:31913406

Disease: Familial Sudden Death
Identifier: DOID:9002914
Parent terms: is a Sudden Death
